# SLR21

Organism: Homo sapiens
Source: Harmonizome dataset CCLE Cell Line Gene Expression Profiles
Set type: cell line
Association: gene-cell line associations by differential expression of gene across cell lines
Measurement: gene expression by microarray

cell line derived from kidney (Cancer Cell Line Encyclopedia)

High expression (568):
MIA2, CYS1, NAPEPLD, LOC100507311, PDZK1IP1, ANXA13, SMO, DHRS12, HIBADH, CNOT11, CRYL1, IQCK, CFI, RNF149, RARRES2, HIPK2, CLBA1, CCDC198, KCNJ16, HLF, TINAG, ACMSD, ZRANB2-AS1, LOC100422737, C3,
WDR91, VPS25, GYS2, FAM149A, HOXA7, MTMR10, RAX2, FERD3L, LOC100288152, TCF25, NR2F2, ZNF248, CORO6, GLS, ZMYND10, CFAP221, ACBD4, PKHD1, SLC22A3, FAHD1, GNPTG, MBD5, CIMAP1B, BBS4, ZNF500,
TRIM38, RHOT2, BHMT2, TIMD4, CA2, CLEC4E, LOC389332, ZNRF4, MYL3, NME3, POU3F3, CD1D, SYCE1L, ITM2B, HOXA3, DYNC2I1, BECN1, IFT38, SGK2, APOL1, SPP1, ARL4D, ATRAID, A4GALT, UNC5CL,
FANK1, RSPO3, HCFC1R1, PRR29, KRCC1, TRIM56, DNAAF11, LDAF1, CDC42EP4, DAPK1-IT1, POU5F1P4, IFT88, PTPRD, ANKRD24, SLC6A18, LRRC45, ADCY10, PSD, SDK1, ABCC3, RABL6, HGD, TM4SF18, DBI, CREB5,
GDF2, RAB40B, GAL3ST2, HUNK, CFAP69, ARRDC3, TERF1, AHCYL1, SCIN, QPRT, CFAP20DC, ANKRD33, APOL2, KIF12, NR1H4, ADAMTS9-AS2, LOC100506498, VCAM1, MIDN, TMUB1, CABP1, UBAC2, MORN1, ZC3HC1, CACNA1F,
LACRT, TPT1, CPNE6, GCGR, RHBDF2, LOC100506286, CDH22, NPEPPS, GALNT11, C19orf44, DSTNP2, LOC692247, IMPA2, MPG, ZFHX4, AUH, KLHL31, HLA-J, TMUB2, LOC100506302, WSB1, SIM1, ANKRD10, OXER1, YPEL2,
CDK10, CXCL5, VPS9D1, CRYZ, BIVM, RRAGA, LOC441204, SEL1L3, PLD2, SALL1, BICC1, AQP9, WDR73, NFKBIZ, C2CD4A, NOL3, KANSL1L, LSMEM1, SRRM3, TPK1, SLPI, CBX6, ADAMTS15, GBP2, CPNE7,
TMEM9, MIR1-1HG, OSCP1, TCTN1, ZNF277, MMP7, LOC100506124, TMEM219, ABCC6, SH2B1, LOC440173, MSC, FCSK, UBFD1, RSPH14, TMEM245, GLIS2, UTS2R, ZNF436-AS1, SDS, ZSCAN31, TAF1C, CASP10, CWC25, PON2,
CD2AP, PNMA1, ZFP36L1, EHHADH, MAPK15, EXOC3L4, MRGPRG-AS1, MPPED1, HEXA, NRAD1, CALCR, C2CD4B, OR52D1, HSF4, TNFSF14, SLC2A2, PNCK, GPR135, CCL13, CYP2C9, ADM2, AKR1B10, CASKIN2, CAPZA2, SPTLC3,
ZCCHC14, HK3, LOC653160, PTH1R, FAM110B, KCND1, PLK5, IL34, DRC4, CYP4V2, LY6G6F, KCTD1, KCNK4, RTEL1, PTPRJ, SAXO1, SOD2, IGFALS, PNPLA5, MAP3K1, MEAK7, ZDHHC7, RIDA, LMNTD2, MMP28,
CTRC, DYRK1B, PIGS, PNPO, RARRES1, CARTPT, ACTG1, NOS2, PNPLA7, NMRK2, ARMC7, LOC100286922, NAMPT, CYREN, KLRD1, SLC16A4, DRD4, GCC2, FTO, C3orf22, DCDC2, IMMP2L, SLC22A1, LOC283335, PKD2,
ANKRD11, SLCO4C1, ZAN, KHDC3L, MATN4, CDKL2, ACVR1B, BDH2, CHRNA4, LOC401317, ANXA2P3, SLC37A3, PHYHIP, TMEM239, RAB31, PURG, PKP4, ADGRB1, SDF2, MYO9A, MORN3, PPY2P, PACRG, C16orf46, KIAA1614,
CIB1, PIGQ, LCN1, IGHV1-46, SPATA31E1, LMTK2, ZNHIT1, FBXL21P, SHC3, VCAN, MRPL28, USP40, CYP27A1, MGAT5B, UROC1, UGT1A6, DHDH, LOC100128374, NIT2, CAMP, HPS6, PIGT, GPX3, LRRC36, TMEM205,
WHAMM, ENTREP2, PRKCG, TRIP6, FZD1, DMGDH, SPX, ARSA, CD40LG, SBSPON, DRC11, ASIC2, DYNC2LI1, SLC35E2A, PTPN3, PSKH1, GRM4, SAMD11, IQUB, ATAD3C, MYOM3, HOXA6, DZIP1, DOC2A, ACTL7B,
GLYATL1, LRRC37A3, AP2A2, CELA2B, REM1, TMEM105, CDKN2A-AS1, DKKL1, DCAF12L1, KNDC1, TRARG1, IFT20, PLIN5, ARL6IP5, AKR1B1, ESPNL, CAPN12, KLK14, PIK3R1, FBXL8, ANKS3, EBF4, GRN, SLC17A3, NSMCE1,
HP, PCSK5, PPP2R3A, TAMALIN, LINC00851, FLYWCH2, NUDT9, TMEM208, KCNQ1DN, GPC6, DCAF6, LITAF, KMT2E, PAPLN, LOC100132891, LOC100130987, GPR25, PALS2, NFIB, DPP4, GUCY1A1, SLC9D1, SPG7, DRC7, IFT140,
LPAR6, KCNH3, SPPL2C, CXCL2, AMDHD2, NFE2L2, ANKRD7, AWAT1, NXNL2, LAPTM4B, NHS, SERPINA6, ADHFE1, ATXN1, MAFG-AS1, THNSL2, JAK1, GPR78, GUCA2B, BBS2, ADCY6, AQP6, TUSC2, ZFAND5, ACSS2,
CDX4, LMAN2, VLDLR, CPEB2, PITPNM1, SRRM2, BNC2, SCAND3, ATP11A, PFKFB3, MAPK8IP3, UGDH, CUL9, INTS1, SLC17A1, SLC25A41, PCSK4, CLU, AGBL2, ITIH1, EVX1, DSCR10, TSPAN33, ARVCF, TIFAB,
SCRN2, LGI3, DYNLRB2, OR2C1, LAMB1, LAMA1, NPFFR1, DYNC1LI2, NPY1R, LINC02878, POM121L12, TMEM141, DENND2A, NYX, PARP10, HBP1, XPC, ALPK2, CAMK2N1, LINC01963, NPY5R, WWC1, PLEKHA4, GPRC5B, RNASET2,
SPACA7, GNAT1, KLKB1, ARMC5, BRME1, LRRK2, TRIM55, LOC100507054, MYOG, CTDSPL, PGBD5, NAT14, ARMC10, CLASP1, ATXN1L, EFHC1, METTL9, LRMDA, FFAR1, NUDT13, RIBC1, MMP24, COMMD6, IRF2BPL, ARL4C,
AP1S1, ADAMTS9, ADAMTS13, NTN3, RPGRIP1L, PCED1A, CRYM, LELP1, SSH2, KRT78, MDFIC, LRRC43, GPRC5C, FAM20A, CEBPD, IGLV3-10, MAP3K21, POGLUT2, NFAM1, LY6G6E, CNKSR3, HOXA-AS2, LOC100130950, ANXA4, ZNF444,
HAPLN2, GUCA1B, IGF2R, UBE2H, LRFN5, CYMP, NIPSNAP1, MACROD2, RGS14, C2CD4C, BABAM2, TPT1-AS1, GBA3, PROCR, OR3A1, EFCAB6, MPC2, PITX3, APBB1, VWA7, PRR35, CTBP1, FNBP1L, CYB5A, B3GNT4,
VWA3A, DNAL4, ZNF558, SLC25A30, TMEM101, KLHDC7A, KIF25, MPZL1, TNRC6A, PRLH, EFHB, MORC4, AOC4P, MSTN, BET1, SLC34A2, APPBP2, MGC24103

Low expression (627):
SMC6, CNOT3, LOC1720, ENPP6, STRN4, LINC01148, DEFB127, PSMG1, LIPJ, MED27, TRAV40, PIK3C2G, SPATA31D1, LRRC58, CKAP5, CCDC39, CHAC2, ZW10, ATG4A, PARPBP, ATP2C1, AQP11, PCGF1, BRAF, LIN37,
ATF7, FASTKD1, FEM1B, BMP5, PDZRN4, INTS7, TRMT2B, PSME4, CENPL, SETD2, CENPI, LOC401463, ALKBH6, DDX10, ANKRD49, ZNF473, GEN1, TMEM38B, MORC1, CWF19L2, CCDC77, TTC13, MIR3682, DCAF4L1, CKAP2L,
CYP20A1, LNPK, HAUS3, SYTL5, PLPPR4, MYH8, VAMP2, ARG2, ALG10, MAP3K20-AS1, C2CD3, GTPBP8, EEFSEC, MAML2, USP28, ATRNL1, SLC39A12, HIRA, LATS1, KNSTRN, NEUROD1, TMEM126A, CEP57, RBL1, EBF3,
ZNF417, POLA2, CHD1L, GLMN, NPHS2, SP4, IDI2-AS1, PLK1, AAAS, POLR3B, CCSAP, ASPA, TARS1, GFM2, RFPL2, SOWAHA, SPAG5-AS1, DDX43, PANX1, CSTL1, CLDN8, ERP44, CHKA, DLAT, HROB,
CSRP1, RPAP3, PGBD3, SMAP2, DCUN1D5, CADPS, FARSB, INVS, GCH1, MAGOH, DYNC1LI1, FBXW11, MED17, AZI2, ING3, LINC00485, ERI3, SAP130, SETMAR, CHRNA9, ERLIN1, SPRTN, ZNF318, GPATCH11, PSTK,
MMP3, NR2C2, NEDD1, ATM, WDR70, PANK3, DNM1L, COX20, KNL1, NHEJ1, UFD1, MTFMT, PIN4, LINC00486, KIF18A, UBA5, ZNF202, MS4A6A, GRK5, BAG4, NPAT, KMT5A, MTMR2, ARHGAP11A, NOCT,
URI1, LOC440434, SF3A2, ZNF565, UBIAD1, ERCC6, RABEP1, CDC42SE1, ZKSCAN8, DDX20, SUV39H2, NCAPH, ERCC6L2, GATAD2B, UAP1, LOC100130331, LMBRD2, FERRY3, C5orf58, SYNPR, ZNF547, USP34, RAD18, NOSTRIN, TSBP1,
CYSLTR2, ATP8B4, CEBPG, USP5, BUB1, TUBGCP4, TAPT1, AKNAD1, PCYT1A, OR51B4, RAB39A, IMMT, BRMS1L, CLASP2, ZWILCH, TNKS2, TTK, MEOX2, RAG2, DBR1, CAPSL, TCEAL7, RABIF, SGTB, SENP1,
TASOR2, NDUFAF6, ASB14, SLC30A6, NOL7, ZNF416, IKZF5, TSEN15, PMF1, KIF4A, TEX10, HIPK3, FAM13C, TPRKB, PUS7L, CEP135, PLK4, CDCA2, DCAF15, TRAPPC1, BANF1, HERC1, LINC00518, RBM42, ZNF273,
BPNT2, ADCY5, HDAC8, CENPN, UBAP2L, FOXR2, ALMS1, CDAN1, FDXACB1, COQ3, DARS2, AURKB, TAF5, CFL1, ROCK2, KRTAP2-4, SLC25A14, KPNA1, ZNF831, HNRNPUL1, DNAJC27, TAS2R39, OMD, LARP4, SHROOM1,
RPS23, MTHFD2, KATNA1, ZNF2, POLB, GFM1, FRS2, HIKESHI, TOR1AIP1, AGO3, RC3H2, GTPBP2, PRKCSH, TCEANC2, OR4N4, SELENOI, TPX2, TEX261, ST6GALNAC5, SKP2, APC, RNF8, URB2, PPP3R2, MRE11,
SETD3, RANBP2, GINS4, PPP2R1B, LRRC72, VBP1, SPRING1, H2AC15, ATE1, PSMD14, ACAP2, PGM2, ANAPC2, ELMO1, LARP1, OR1D2, EIF2B3, PLXDC1, RNGTT, SPTAN1, RMP64, SENP5, ZNF460, CCNB2, LMNB1,
CPSF7, UBE2B, PTTG1, METTL21EP, ECD, TROAP, DDIAS, TRPC3, KCND2, SLC5A7, ATG3, ASAH1, NCAPD3, CIP2A, TET1, PNO1, SIK2, POC1A, MTFR2, SASS6, ATL2, YWHAE, SMCHD1, KBTBD8, ADAMTS17,
LOC100379224, ATP12A, RAP1A, UBA1, NUP88, SGO1, NUP37, MYNN, TAS2R10, RHEBL1, CDC42, ABCC10, FYTTD1, FIRRM, CWC15, WBP11, LILRP2, CENATAC, ANAPC7, KRTAP4-1, IGSF10, PGBD1, YIPF4, POLD1, CIRBP-AS1,
PDGFRA, GAL3ST4, KIF2C, GIMAP6, MRPL2, NWD2, SHISAL2A, RRM1, FDX1, LOC148709, CEP78, LOC100506122, CNST, IQCB1, NECAP1, PPP2R5D, CHORDC1, MRPS18C, EXOC5, CEP128, EED, TRUB1, UBXN2A, ARFIP2, EPS15L1,
RPGR, SMC4, ZNF587B, LYRM7, WDR75, TRAPPC13, SF3B4, RAD21, SPAST, HUS1, DRP2, TIPIN, ATG4C, RANGAP1, UBXN7, NCAPG, RLF, RABGGTA, ZNF781, INPP4A, LOC729506, INPP5F, EXOSC10, BUD13, TMPRSS11B,
NUF2, KLK6, PITPNB, ZNF560, LOC100505685, MS4A1, TOE1, UBR4, SCAI, LOC100130428, LIPI, EPC2, CHEK1, COX10, CLEC1A, SRFBP1, NELL2, MAD1L1, UTS2, AASDHPPT, LOC339874, BCAP29, SARS1, AGR3, CPEB3,
LARS1, FPR2, KCTD4, OSBPL11, SGO2, CDC25C, PRICKLE3, SRPK1, C5, DRAP1, TKTL2, TRIR, EXOC2, TAS2R50, SLC31A2, CCDC6, NUP155, LEO1, MAMSTR, KBTBD2, UBE2D2, ARCN1, COL11A1, SANBR, LINC00242,
KCNAB1, ZRANB1, CDCA8, GART, BRIX1, ZNF552, CYP4Z1, MUC15, MCF2L2, IRF3, SPZ1, KRTAP4-12, KLC2, ATRIP, LZIC, PTTG3P, GASK1B, DGKI, LINC00901, LOC100131496, SPC25, KIF11, ADAM21, TMEM39B, TRIM52,
TRIP13, AURKC, CENPT, RASA2, FANCB, CNTRL, MAGEA4, PTS, FOXM1, DDX39A, STEEP1, MFAP5, PMCH, TBCE, STIM2, CEP72, ANP32E, FLJ31104, CCR5, LOC100507600, TRDMT1, CSKMT, DAAM1, WDR41, MSH3,
RACGAP1, ALKBH8, PARL, OXNAD1, GLE1, LSM11, FLJ37201, MAGEB2, TPM3, CCDC86, NDUFAF4, MCMBP, GPR15LG, ACOD1, NT5DC4, ANAPC15, CDKN3, LYAR, CIT, TRIM28, SOX5, VPS45, MS4A3, KRT75, CCDC15,
WIF1, MYOZ2, SUV39H1, CNOT9, KCNK10, ELP1, ASB3, LRCH3, POC5, INCENP, SPINK5, ZNF669, SLC25A5-AS1, SIRAL1, MAPK1, CSE1L, STK31, GNA15, DCLRE1B, ZNF653, C3orf80, PABIR3, HYAL6P, TRAIP, KIF20A,
HSPA14, CACYBP, DCAF17, NAA50, TIMCC, TCP1, SLC25A17, RTL9, ZNF317, ZFYVE9, SMAP1, SLC14A1, RABGAP1L, CDC40, BUB1B, EPRS1, PSG11, NCBP1, APPL2, CCDC112, R3HDM1, STAG3, PSMB2, PLEKHB1, COPS3,
PRIM2, COPS4, ADGRA2, MRPS22, LOC100128176, RHNO1, C1orf50, ERCC6L, AURKA, CDC20, ESCO2, RAD51, RAI1, NDC80, NUP54, SRPRA, ZNF233, KIF14, METTL8, DENND1A, CENPW, COPE, RAD51AP1, CCSER2, FANCE,
EXOG, LSS, ACTL6A, ULK3, OR2J2, RNF214, NOP58, LRRC57, GGH, MINDY3, GTF3C4, MRPL47, MAP1S, CCN6, PDE12, DHX35, PPP1R3E, PPP6C, ATP11B, MIS18A, ADAMDEC1, ZNF804B, LINC02905, TMEM11, LOC100507353,
GDI1, RLIM
